cilostazol
Homo sapiens, DSigDB

Evidence: text mining of abstracts

Genes named with it (23):
- TAT (tyrosine aminotransferase): PMID 23436428, 23890573, 24694769, 22727963, 23652062, 21345843
- PLAT (plasminogen activator, tissue type): PMID 22033992, 21498958, 22173318, 24427842, 21443459, 22315273
- IL6 (interleukin 6): PMID 21153029, 23886346, 24485778, 22820172, 20131233
- TNF (tumor necrosis factor): PMID 21153029, 23886346, 22563259, 22563259, 23072581, 20131233
- ACKR5 (atypical chemokine receptor 5): PMID 21756880, 25017431, 20019701, 20128801, 22820172, 23528355
- ISYNA1 (inositol-3-phosphate synthase 1): PMID 21852163, 21256160, 21679220, 20955429, 22687049
- MMP9 (matrix metallopeptidase 9): PMID 21176627, 22033992, 21151895, 22173318, 21925496, 21925496
- CASP3 (caspase 3): PMID 23117610, 22422579, 20175201, 22897925, 23429295, 20131233
- ALB (albumin): PMID 20338098, 20338098, 24323051, 20622454, 22819056, 20139324
- ATP8A2 (ATPase phospholipid transporting 8A2): PMID 21963837, 23485471, 20008267, 23901069, 23388886
- DDR2 (discoidin domain receptor tyrosine kinase 2): PMID 21504465, 22119244, 20625234, 21680899, 22820682, 22854710
- VCAM1 (vascular cell adhesion molecule 1): PMID 23775007, 23561646, 22282402, 22282402, 22897925, 24816434
- NFKB1 (nuclear factor kappa B subunit 1): PMID 20601185, 20179359, 20622454, 20128801, 20131233
- F9 (coagulation factor IX): PMID 21614414, 22431415, 21945819, 22272907, 20170841, 24293975
- PDE3B (phosphodiesterase 3B): PMID 20204776, 21963837, 24133626, 24473440, 20139324, 22687049
- ALDH7A1 (aldehyde dehydrogenase 7 family member A1): PMID 23083529, 23162186, 24464529, 22918733, 20096281, 20008267
- INS (insulin): PMID 21822392, 22638734, 24561209, 21530492, 24473440, 24458133
- HMOX1 (heme oxygenase 1): PMID 21660147, 21660147, 21994478, 21994478, 21256160, 20131233
- PDE1B (phosphodiesterase 1B): PMID 22538446, 23911039, 22292006, 22292006, 21348793, 23207729
- ACSM3 (acyl-CoA synthetase medium chain family member 3): PMID 24211059, 23039152, 21677432, 23648655, 24139096, 24139096
- SLC6A3 (solute carrier family 6 member 3): PMID 23436428, 24694769, 22727963, 21345843, 21857144
- CYP2C8 (cytochrome P450 family 2 subfamily C member 8): PMID 20823393, 24096929, 24122505, 22837373, 22837373, 20650435
- WDTC1 (WD and tetratricopeptide repeats 1): PMID 21467700, 20823393, 20118150, 21158496, 20966600, 20137761
